Organism: Schizosaccharomyces pombe
Source: PomBase single-locus phenotype annotations

Genes whose perturbation gives this phenotype (1):
- loz1 (zf-C2H2 type transcription factor): loz1delta (deletion, Other) PMID:28667014

Phenotype: increased cellular 1-stearoylglycerophosphocholine (18:0) level
A cell phenotype observed in the vegetative growth phase of the life cycle in which the amount of 1-stearoylglycerophosphocholine (18:0) measured in a cell is higher than normal.
Identifier: FYPO:0006137
Synonyms: increased cellular 1-stearoyl-sn-glycero-3-phosphocholine level; increased cellular 1-stearoylglycerophosphocholine (18:0) level during vegetative growth
Parent terms: is a increased level of substance in cell during vegetative growth
